# trehalose catabolic process

Organism: Danio rerio
Source: Gene Ontology annotations
Aspect: biological process
Evidence codes: IBA biological aspect of ancestor

The chemical reactions and pathways resulting in the breakdown of trehalose, a disaccharide that consists of two molecules of glucose and is isomeric with sucrose.

Genes annotated directly (1):
- treh (trehalase (brush-border membrane glycoprotein)): involved in, IBA

Identifier: GO:0005993
Synonyms: mycose catabolic process; mycose catabolism; mykose catabolic process; mykose catabolism; trehalose breakdown; trehalose catabolism
Parent terms: is a trehalose metabolic process; is a disaccharide catabolic process
